Disease: ossifying fibroma
Species: Drosophila melanogaster
Database: Alliance of Genome Resources disease annotations
Description: A bone benign neoplasm that is located in the mouth and results in an overgrowth of gingival tissue due to irritation or trauma.
Identifier: DOID:180
Synonyms: fibro-osteoma; OSSIFYING FIBROMA OF THE JAW; Ossifying Fibromas
Parent terms: is a fibroma; is a bone benign neoplasm; is a Bone Tissue Neoplasms
Evidence codes: IEA electronic annotation

Associated genes (1):
- Mnn1 (Menin 1): implicated via orthology, IEA based on Men1 (Mmu)
